# MEPE

Organism: Homo sapiens
Source: Harmonizome dataset Pathway Commons Protein-Protein Interactions
Set type: interacting protein
Association: protein-protein associations from low-throughput or high-throughput protein-protein interaction data
Measurement: association by data aggregation

matrix extracellular phosphoglycoprotein. This gene encodes a secreted calcium-binding phosphoprotein that belongs to the small integrin-binding ligand, N-linked glycoprotein (SIBLING) family of proteins. Members of this family are components of the extracellular matrix of bone and dentin and regulate bone mineralization. Deficiency of a similar protein in mouse results in increased bone mass. Mice lacking this gene are resistant to aging-related trabecular bone loss. Alternative splicing results in multiple transcript variants. [provided by RefSeq, Mar 2014] (NCBI Entrez Gene Database, 56955)

Genes (9):
SRC, NCK1, CHEK1, FYN, GRB2, ABL1, PIK3R1, CRK, PLCG1

Link: http://www.ncbi.nlm.nih.gov/gene/56955
